abnormality of the palm
Homo sapiens, Harmonizome dataset HPO Gene-Disease Associations

An abnormality of the palm, that is, of the front of the hand. (Human Phenotype Ontology, HP_0100871)

Link: http://compbio.charite.de/hpoweb/showterm?id=HP:0100871
Set type: phenotype
Association: gene-phenotype associations by mapping disease genes to disease phenotypes
Measurement: association by data aggregation

Genes (180):
FGD1, SMC1A, OFD1, ZNF469, DPAGT1, RAD21, RAPSN, PEX6, WDR81, MAGEL2, CANT1, ARID1B, PEX13, WNT7A, GJB2, GDF5, EVC, RMRP, KRAS, ITGB4, PLOD3, B4GALT7, MAP2K2, NBAS, RPS6KA3,
FGFR1, PTEN, ROR2, SNIP1, NECTIN1, RHBDF2, KRT17, LAMC2, SEMA3E, TWIST1, TPM2, NIPBL, PEX3, DIS3L2, KRT10, SLC16A2, PIEZO2, HRAS, COL3A1, ARID1A, RAI1, RECQL4, FGFR2, GATA1, CREBBP,
SMOC1, UBA1, LIG4, PEX16, RAB3GAP2, COL11A2, TBCE, SLC39A13, KMT2D, SMARCE1, ESCO2, KANSL1, MBTPS2, KRT16, LIFR, EHMT1, TBX2, IFT122, PEX14, SOX18, PEX26, PEX10, LBR, COL11A1, CCBE1,
ORC1, VPS13B, PIGL, ADAMTS10, PEX19, CD96, ASXL1, PLEC, DSP, SETBP1, XYLT1, COG6, SMC3, SMARCA4, UBR1, RBM10, HDAC8, TNNT3, ADAMTSL2, SNRPN, KDM6A, WNT10A, TRPS1, GJB6, DOK7,
BMP4, FGF9, PLOD1, G6PC3, SPECC1L, ANKRD11, MYH3, FNBP4, AMACR, KCNJ2, RIN2, COL9A2, AAAS, SIX6, SERPINB7, TCF4, LAMA3, BRAF, DPM1, KAT6B, EVC2, SMS, COL17A1, MAP2K1, INPPL1,
NDN, ATR, AIP, CHST3, PEX1, IFT80, ABCD3, PEX11B, PEX2, EXT1, FERMT1, KRT14, TBX4, TFAP2A, NSUN2, FBN1, PEX5, TNNI2, PEPD, NOG, WNT5A, FIG4, SEMA5A, DOCK6, SMARCB1,
PRKAR1A, FMR1, ATP6V0A2, NAA10, KRT1, WRN, HPGD, CTSC, SLCO2A1, HDAC4, MED12, CRLF1, IHH, SOX11, CDKL5, CHD7, KRT9, KRT5, FGFR3, CTNND2, RNU4ATAC, DDX11, TCF12, B3GLCT, DYM,
LAMB3, GPC3, COL2A1, SLURP1, PEX12
